Organism: Homo sapiens
Source: miEAA, NPInter mature

microRNAs (27):
hsa-miR-526b-3p, hsa-miR-877-3p, hsa-miR-106a-3p, hsa-miR-590-3p, hsa-miR-502-3p, hsa-miR-1243, hsa-miR-3143, hsa-miR-200a-5p, hsa-miR-885-3p, hsa-miR-186-3p, hsa-miR-411-3p, hsa-miR-27a-3p, hsa-miR-379-3p, hsa-miR-1228-3p, hsa-miR-20b-3p, hsa-miR-490-3p, hsa-miR-155-3p, hsa-miR-1278, hsa-miR-141-3p, hsa-miR-93-3p, hsa-miR-493-3p, hsa-miR-323a-3p, hsa-miR-106b-3p, hsa-miR-582-3p, hsa-miR-3200-3p,
hsa-miR-633, hsa-miR-519d-3p

microRNA set: RPAP3
